# TAXIFOLIN

Organism: Homo sapiens
Source: Probes & Drugs

Targets (18):
- ADORA3 (adenosine A3 receptor): cellular pActivity 4.47
- BLM (BLM RecQ like helicase): biochemical pActivity 5.35
- CYP3A4 (cytochrome P450 family 3 subfamily A member 4): biochemical pActivity 4.6
- FTL (ferritin light chain): biochemical pActivity 4.5
- GMNN (geminin DNA replication inhibitor): biochemical pActivity 4.5
- HPGD (15-hydroxyprostaglandin dehydrogenase): biochemical pActivity 5.45
- KDM4E (lysine demethylase 4E): biochemical pActivity 5.03
- KMT2A (lysine methyltransferase 2A): biochemical pActivity 4.4
- MAPT (microtubule associated protein tau): biochemical pActivity 4.8
- MEN1 (menin 1): biochemical pActivity 4.4
- PMP22 (peripheral myelin protein 22): biochemical pActivity 4.12
- POLB (DNA polymerase beta): biochemical pActivity 5.72
- PYGM (glycogen phosphorylase, muscle associated): biochemical pActivity 5.0
- RECQL (RecQ like helicase): biochemical pActivity 4.45
- REP: biochemical pActivity 4.14
- SMN1 (survival of motor neuron 1, telomeric): biochemical pActivity 4.45
- UREA: biochemical pActivity 4.36
- UREB: biochemical pActivity 4.36
